VMRCRCZ
Homo sapiens, Harmonizome dataset CCLE Cell Line Gene Mutation Profiles

Human renal carcinoma cell line. (BRENDA Tissue and Enzyme Source Ontology, BTO_0003715)

Set type: cell line
Association: gene-cell line associations by mutation of gene in cell line
Measurement: gene mutation by hybrid capture sequencing

Genes (78):
ADAM28, ADCK5, ADGRG4, AKAP12, ALPK2, ARHGEF10, BCR, BID, CACNB2, CEP43, CLTCL1, CREB3L2, CSPP1, CXCL12, DYRK1A, EIF4E, EPHA6, ETV1, FBN2, FGFR3, FLI1, FN1, GRIA3, GUCY2C, HNF1A,
ILK, INHBA, KLK7, LRGUK, LRP1, MAML2, MAML3, MAP3K1, MAP3K14, MAPKAPK3, MECOM, MFSD2A, NCAM1, NCOA2, NCOA3, NEK3, NLRP6, NPM1, NR1H2, NR1H3, NUP214, OBSCN, PAX3, PHIP, PIK3C2G,
PIK3R4, PORCN, PRKDC, PSEN1, RANBP17, RPS6KC1, RPS6KL1, STAT5A, STK17A, STK25, STK31, SULF2, TAF15, TEC, TMEM123, TMPO, TP63, TRIB2, TRIM33, TSC2, TTBK1, TTN, UNC13C, URB2, VEGFC,
VHL, WIF1, ZMYM2
